GO term: helicase activity
Species: Candida albicans SC5314
Database: Gene Ontology annotations
Description: Catalysis of the reaction: ATP + H2O = ADP + phosphate, to drive the unwinding of a DNA or RNA helix.
Identifier: GO:0004386
Synonyms: ATP-dependent helicase activity
Parent terms: is a nucleic acid conformation isomerase activity; is a catalytic activity, acting on a nucleic acid; is a ATP-dependent activity
Child terms with annotated genes: DNA helicase activity (22); RNA helicase activity (18); DNA/RNA helicase activity (4)
Aspect: molecular function
Evidence codes: IBA biological aspect of ancestor; IEA electronic annotation

Genes annotated directly: enables, IEA (7):
- CAALFM_C107050CA (ATP-dependent 5'-3' DNA helicase)
- CAALFM_CR06680CA (RNA helicase)
- SEN1 (putative DNA/RNA helicase)
- DNA2 (bifunctional ATP-dependent DNA helicase/ssDNA endodeoxyribonuclease)
- NAM7 (ATP-dependent RNA helicase)
- SGS1 (ATP-dependent DNA helicase)
- CAALFM_C201240CA (uncharacterized protein)

Genes annotated directly: enables, IBA (5):
CAALFM_C200410CA, CAALFM_C301560WA, CAALFM_C304230WA, CAALFM_C306830CA, CAALFM_C601040CA

Further genes annotated to more specific terms (31):
HMI1 CDC47 PRP22 BRR2 CAALFM_C103260WA DED1 CAALFM_C114050CA MPH1 CDC54 RVB1 MCM2 DBP5 RVB2 CAALFM_C208740WA CAALFM_C703400CA DBP2 CAALFM_CR02590CA FAL1 CAALFM_C305160CA MCM6 PIF1 SUB2 SKI2 CAALFM_C204110WA CDC46
DBP3 CAALFM_CR00060CA MCM3 RAD3 CAALFM_C305010CA CAALFM_CR02970CA
